Transcription factor: ZNF668 (zinc finger protein 668)
Species: Homo sapiens
Database: ChEA3 tissue library, innate immunity
Content: genes co-expressed with the factor in samples of this tissue

Co-expressed genes (300):
ADRM1, ZNF865, PPP4C, PMPCA, DHX34, ZNF787, CSNK2B, DPP7, VPS18, KXD1, PPAN, TMUB1, SGTA, NOC4L, ZNF580, SIRT6, PPP1R35, ABHD17A, EFHD2, TMEM259, HSF1, AUP1, ASPSCR1, SPNS1, RBM42,
SPI1, COPE, MBD3, PPP1R12C, SLC10A3, URM1, ARHGDIA, RHBDD3, DUS1L, ATG4B, RALY, SH3GL1, HOMER3, THOC6, KLF16, ADAT3, FXYD5, MMP24OS, UBA52, FERMT3, HGS, MAP1S, MRPS2, MCRIP2, RPUSD1,
UBALD1, SLC66A1, CARD19, JMJD8, SLC66A2, AP5Z1, BBLN, UBE2M, PWWP2B, EML3, NAA60, GGA1, POLR2E, RAB1B, RPS6KB2, NACC1, CISD3, STX1A, ZBTB45, E4F1, EIF3G, LYL1, UBE2J2, FIZ1, MED15,
EXOSC4, RNASEK, COMMD5, DPM2, ZNF579, COX6B1, LYPLA2, VPS37B, B3GAT3, WASHC1, PRR14, SSBP4, MRPL4, AURKAIP1, ARPC4, GPAA1, BRMS1, MRPL38, CHMP6, ARAF, TFEB, PPP1R37, SERF2, RANBP3, SLC52A2,
BAX, LAGE3, MROH1, FAM20C, DUSP23, ATP6V0C, CTU1, CFAP410, VKORC1, SHARPIN, ST3GAL6, NAA10, HPCAL1, SERTAD1, SNF8, STXBP2, CCDC124, SH3BP2, MPDU1, TNFRSF12A, ATP5F1D, AP2S1, PRR22, LRFN4, GFER,
SSNA1, RRP1, RPL27, CIAO2B, SLC25A39, SDHAF2, CPTP, NDUFA13, FUOM, MATK, CTDP1, NDUFA11, GPX1, BIN3, METRNL, GET3, JTB, MAP3K11, IER5L, CLN6, CYBA, SACK1G, ANAPC2, ZNF593, EVA1B,
MAP2K2, IKBKG, SCAF1, RFNG, BCL7B, RNF25, TOLLIP, ZBTB7A, KREMEN2, WASH6P, EDF1, TMEM222, DOHH, HM13, POLR2L, KRTCAP2, B4GALT7, ABHD16B, TWF2, ARL6IP4, PUS1, CAPNS1, MRPL20, NDUFB11, BRI3,
MRPL28, HDAC10, TAF10, PNKP, TNFRSF14, EIF3K, CLCN7, C3orf62, RNF126, TGFB1, FBXL6, SF3A2, RFXANK, LY6G5B, FASTK, RHOT2, NPRL3, SCAND1, ZNF628, MAP2K7, GSTO1, VAC14, EMP3, DGAT1, C19orf53,
P2RY11, EXOC3, MRPL21, AP000347.4, INTS11, UBALD2, PLEKHM1, TIMM13, ATOSB, PUSL1, LMF2, RENBP, TPRA1, TELO2, TMEM265, ARHGAP4, HSPBP1, ATP5MF, TRMT1, AMDHD2, SLC39A13, RIN3, SLC2A8, NENF, JOSD2,
ZFPM1, MRPL52, BCL2L12, NR1H2, ARF5, SLX9, COMMD7, NOP10, WASH7P, EME2, EGLN2, ARFGAP1, UBE2I, CCDC78, FOSL1, PRADC1, TUBGCP2, CD2BP2, DNASE1L2, IRF2BP1, PARVB, REXO1, ZGLP1, PSMC1, ELOB,
SPATA2L, FKBP2, FHL3, SRA1, MSRA, IRAK1, GNPTG, SLC61A1, AGAP3, PPIF, FBRS, E2F4, EIF2B4, CHKB, MRPL54, AC006011.4, INO80E, SCX, DAGLB, TMEM147, LMNA, NUDT14, KEAP1, KRT10, MYDGF,
RPL28, BABAM1, TFPT, STX4, NADSYN1, CCNQ, ABHD12, RP11-178C3.1, CAPN15, STARD3, PTRH1, CORO7, SNAPC2, DNAJB12, NPC2, RNPEPL1, MRPL41, DCAF15, LMAN2, VAMP8, TMEM250, PDXK, RGS10, SSU72, PQBP1
